Organism: Homo sapiens
Source: Harmonizome dataset DGIdb Drug Targets 2026
Set type: drug
Association: protein-drug associations by data aggregation and curation
Measurement: association by data aggregation

Genes (28):
- PVALB (parvalbumin)
- DEFA5 (defensin alpha 5)
- GUCA2B (guanylate cyclase activator 2B)
- CKM (creatine kinase, M-type)
- TPSB2 (tryptase beta 2)
- REG3A (regenerating family member 3 alpha)
- GUCA2A (guanylate cyclase activator 2A)
- ABCC6 (ATP binding cassette subfamily C member 6)
- UCP2 (uncoupling protein 2)
- SGK1 (serum/glucocorticoid regulated kinase 1)
- CHAT (choline O-acetyltransferase)
- MYO9B (myosin IXB)
- HMGB1 (high mobility group box 1)
- FCGR3B (Fc gamma receptor IIIb)
- ITGB2 (integrin subunit beta 2)
- BDKRB2 (bradykinin receptor B2)
- HSPA4 (heat shock protein family A (Hsp70) member 4)
- GRIA1 (glutamate ionotropic receptor AMPA type subunit 1)
- FCGR3A (Fc gamma receptor IIIa)
- OXTR (oxytocin receptor)
- BAX (BCL2 associated X, apoptosis regulator)
- NOS1 (nitric oxide synthase 1)
- AGTR1 (angiotensin II receptor type 1)
- BDNF (brain derived neurotrophic factor)
- ADRB2 (adrenoceptor beta 2)
- G6PD (glucose-6-phosphate dehydrogenase)
- ADRA2A (adrenoceptor alpha 2A)
- HPGD (15-hydroxyprostaglandin dehydrogenase)

Gene list: SODIUM CHLORIDE
An inorganic chloride salt having sodium(1+) as the counterion. (Chemical Entities of Biological Interest Ontology, CHEBI_26710)
Link: https://dgidb.org/results?searchType=drug&searchTerms=SODIUM CHLORIDE
